# histone pre-mRNA DCP binding

Organism: Canis lupus familiaris
Source: Gene Ontology annotations
Aspect: molecular function
Evidence codes: IBA biological aspect of ancestor; IEA electronic annotation

Binding to the downstream cleavage product (DCP) generated by histone pre-mRNA 3'-end processing.

Genes annotated directly (1):
- LSM10 (LSM10, U7 small nuclear RNA associated): enables, IBA; IEA

Identifier: GO:0071208
Parent terms: is a RNA binding
